Organism: Sus scrofa
Source: Gene Ontology annotations
Aspect: molecular function
Evidence codes: IBA biological aspect of ancestor; IEA electronic annotation

Genes annotated directly (7):
- A0A4X1TMD3: enables, IEA
- CLCF1 (cardiotrophin like cytokine factor 1): contributes to, IEA
- CNTF: enables, IEA; IBA
- CRLF1: contributes to, IEA
- IL6ST (interleukin 6 cytokine family signal transducer): enables, IEA
- LIFR (LIF receptor subunit alpha): enables, IBA; IEA
- OSMR (oncostatin M receptor): enables, IBA

GO term: ciliary neurotrophic factor receptor binding
Binding to a ciliary neurotrophic factor receptor.
Identifier: GO:0005127
Parent terms: is a cytokine receptor binding
